neurotransmitter transport (GO:0006836)
Caenorhabditis elegans, WormEnrichr library GO Biological Process GeneRIF Predicted zscore

Set type: genes predicted for the term from their co-expression with genes already linked to it

Genes (200):
aat-5, abts-3, acy-2, aex-3, amt-3, arcp-1, arrd-17, arrd-6, avr-14, bug-1, C03H5.6, C26D10.6, C29H12.6, cab-1, cah-2, cah-6, cal-4, camt-1, ccb-1, cdka-1, ceh-24, cest-19, cha-1, cho-1, ckr-1,
ckr-2, clh-2, clip-1, cmk-1, cpna-5, daf-37, daf-5, dgk-1, dgk-3, dgk-5, DH11.5, dmsr-1, dmsr-8, dop-1, dop-2, dop-5, drn-1, dyn-1, eat-4, egl-2, egl-21, egl-8, exp-2, F10E7.9, F19C6.3,
F20A1.4, F21D12.3, F25E5.16, F28E10.1, F32B5.7, F54C9.7, F54E4.3, F54G2.1, flp-1, fmil-1, frm-3, frm-8, frpr-9, gar-1, gar-2, gbb-1, gbb-2, glb-24, glb-25, glc-3, glr-5, gnrr-4, gpa-7, gpcp-1, H01G02.3,
H10E21.5, hif-1, ida-1, ilcr-1, inx-1, jip-1, jnk-1, jph-1, K05F1.6, kcc-2, kcnl-1, kin-1, kin-2, klp-4, klu-1, kvs-3, lec-3, lev-10, lgc-39, lgc-46, lgc-56, lgc-58, lge-1, lim-9, madd-4,
marc-5, mec-1, mfsd-6, mgl-3, mpz-1, nanp-1, nca-2, ncx-4, nep-11, nep-21, nep-26, nhr-1, nlp-13, nlp-14, nlp-18, nlp-8, npr-16, npr-2, npr-3, npr-7, nrsn-1, nrx-1, nssp-60, nssp-70, pde-1,
pde-3, pde-4, pdf-1, pdfr-1, pghm-1, pitp-1, plc-1, pll-1, prhg-1, ptl-1, qui-1, rab-3, rbf-1, rga-6, rgs-6, rhgf-1, rimb-1, rpy-1, sad-1, saeg-1, sbt-1, seb-3, shl-1, sipa-1, sng-1,
snt-1, snt-3, snt-4, sol-1, srsy-2, ssr-2, sue-1, sul-2, syd-1, T12A7.2, T13H5.1, T28D6.4, T28D6.5, tag-180, tax-6, tbc-16, tbc-8, tom-1, tpa-1, trk-1, trp-2, twk-17, twk-2, tyra-3, ubc-17,
unc-1, unc-10, unc-103, unc-104, unc-13, unc-14, unc-17, unc-18, unc-2, unc-25, unc-36, unc-41, unc-43, unc-58, unc-64, unc-7, unc-77, unc-79, unc-80, unc-9, VM106R.1, W05H12.1, Y54G2A.26, ZC581.9, ZK265.7
